Organism: Mus musculus
Source: TransmiR v3, ChIP-seq

Level 1: binding at a predicted promoter (3):
mmu-mir-101c mmu-mir-128-1 mmu-mir-7237

Level 2: binding at a promoter supported by high-throughput data (1):
mmu-mir-7046

Transcription factor: Nlrc5 (NLR family, CARD domain containing 5)
